Relations of Homo sapiens DLEU7 in MSigDB transcription factor motif sets, through Pathway Commons

DLEU7 has its expression controlled by FOXO4; SP1; TCF3.